# keratocystic

Organism: Homo sapiens
Source: Harmonizome dataset GeneRIF Biological Term Annotations
Set type: biological term
Association: gene-biological term associations from literature-supported statements describing functions of genes
Measurement: association by literature curation

Genes (16):
- MIR15A (microRNA 15a)
- SUFU (SUFU negative regulator of hedgehog signaling)
- PDPN (podoplanin)
- MKI67 (marker of proliferation Ki-67)
- BIRC5 (baculoviral IAP repeat containing 5)
- MIR16-1 (microRNA 16-1)
- MMP9 (matrix metallopeptidase 9)
- IL1A (interleukin 1 alpha)
- TP53 (tumor protein p53)
- IL1RN (interleukin 1 receptor antagonist)
- SMO (smoothened, frizzled class receptor)
- PTCH1 (patched 1)
- CTNNBIP1 (catenin beta interacting protein 1)
- BCL2 (BCL2 apoptosis regulator)
- IL6R (interleukin 6 receptor)
- IL1R1 (interleukin 1 receptor type 1)
